# HCC1954

Organism: Homo sapiens
Source: Harmonizome dataset Sanger Dependency Map Cancer Cell Line Proteomics
Set type: cell line
Association: gene-cell line associations by differential expression of genes across cell lines
Measurement: protein expression by mass spectrometry

Higher abundance (99):
- ABHD16A (abhydrolase domain containing 16A, phospholipase)
- ADAM15 (ADAM metallopeptidase domain 15)
- AMFR (autocrine motility factor receptor)
- APOL4 (apolipoprotein L4)
- ARFIP2 (ARF interacting protein 2)
- ATF7IP (activating transcription factor 7 interacting protein)
- BLVRB (biliverdin reductase B)
- BRD9 (bromodomain containing 9)
- BSPRY (B-box and SPRY domain containing)
- BTBD8 (BTB domain containing 8)
- CAPN1 (calpain 1)
- CAPNS1 (calpain small subunit 1)
- CAT (catalase)
- CCDC47 (coiled-coil domain containing 47)
- CCDC71L (coiled-coil domain containing 71 like)
- CCNB2 (cyclin B2)
- CDC37L1 (cell division cycle 37 like 1, HSP90 cochaperone)
- CDCA3 (cell division cycle associated 3)
- CDK9 (cyclin dependent kinase 9)
- CHD1 (chromodomain helicase DNA binding protein 1)
- CHMP7 (charged multivesicular body protein 7)
- CLPTM1L (CLPTM1 like)
- CNNM4 (cyclin and CBS domain divalent metal cation transport mediator 4)
- CNOT12 (CCR4-NOT transcription complex subunit 12)
- EMC2 (ER membrane protein complex subunit 2)
- EMC8 (ER membrane protein complex subunit 8)
- EPHB4 (EPH receptor B4)
- EPHX1 (epoxide hydrolase 1)
- ERBB2 (erb-b2 receptor tyrosine kinase 2)
- ERMP1 (endoplasmic reticulum metallopeptidase 1)
- ESF1 (ESF1 nucleolar pre-rRNA processing protein)
- FAHD2A (fumarylacetoacetate hydrolase domain containing 2A)
- FAM8A1 (family with sequence similarity 8 member A1)
- FECH (ferrochelatase)
- FERMT2 (FERM domain containing kindlin 2)
- FKBP7 (FKBP prolyl isomerase 7)
- G6PD (glucose-6-phosphate dehydrogenase)
- GCLC (glutamate-cysteine ligase catalytic subunit)
- GRB7 (growth factor receptor bound protein 7)
- GSTZ1 (glutathione S-transferase zeta 1)
- HDHD3 (haloacid dehalogenase like hydrolase domain containing 3)
- KIAA1549 (KIAA1549)
- KRT15 (keratin 15)
- KRT84 (keratin 84)
- LEO1 (LEO1 component of Paf1/RNA polymerase II complex)
- LMAN2 (lectin, mannose binding 2)
- LPCAT1 (lysophosphatidylcholine acyltransferase 1)
- LYSMD2 (LysM domain containing 2)
- LZTFL1 (leucine zipper transcription factor like 1)
- MIEN1 (migration and invasion enhancer 1)
- MPPE1 (metallophosphoesterase 1)
- MTDH (metadherin)
- NCKIPSD (NCK interacting protein with SH3 domain)
- NCOA6 (nuclear receptor coactivator 6)
- NSD1 (nuclear receptor binding SET domain protein 1)
- NSFL1C (NSFL1 cofactor)
- NUDT9 (nudix hydrolase 9)
- OXR1 (oxidation resistance 1)
- PDXDC1 (pyridoxal dependent decarboxylase domain containing 1)
- PHAX (phosphorylated adaptor for RNA export)
- PHF10 (PHD finger protein 10)
- PLCB3 (phospholipase C beta 3)
- PLGRKT (plasminogen receptor with a C-terminal lysine)
- POP4 (POP4 ribonuclease P/MRP subunit)
- POR (cytochrome p450 oxidoreductase)
- PPFIA1 (PPFI scaffold protein A1)
- PROM2 (prominin 2)
- RCC1 (regulator of chromosome condensation 1)
- REEP5 (receptor accessory protein 5)
- RNPEP (arginyl aminopeptidase)
- RPS6KA4 (ribosomal protein S6 kinase A4)
- S100A8 (S100 calcium binding protein A8)
- SCPEP1 (serine carboxypeptidase 1)
- SDHA (succinate dehydrogenase complex flavoprotein subunit A)
- SFN (stratifin)
- SLC1A3 (solute carrier family 1 member 3)
- SLC30A9 (solute carrier family 30 member 9)
- SNAP29 (synaptosome associated protein 29)
- SPDL1 (spindle apparatus coiled-coil protein 1)
- STAM (signal transducing adaptor molecule)
- STK3 (serine/threonine kinase 3)
- STX16 (syntaxin 16)
- SURF2 (surfeit 2)
- SYNPO2 (synaptopodin 2)
- TBC1D13 (TBC1 domain family member 13)
- TCF12 (transcription factor 12)
- TMEM123 (transmembrane protein 123)
- TRIP13 (thyroid hormone receptor interactor 13)
- TUB (TUB bipartite transcription factor)
- TWF1 (twinfilin actin binding protein 1)
- TYK2 (tyrosine kinase 2)
- UHRF2 (ubiquitin like with PHD and ring finger domains 2)
- UTP15 (UTP15 small subunit processome component)
- VPS45 (vacuolar protein sorting 45 homolog)
- VPS51 (VPS51 subunit of GARP complex)
- YAP1 (Yes1 associated transcriptional regulator)
- YES1 (YES proto-oncogene 1, Src family tyrosine kinase)
- ZC3H18 (zinc finger CCCH-type containing 18)
- ZNF346 (zinc finger protein 346)

Lower abundance (100):
- BCAP29 (B cell receptor associated protein 29)
- LAS1L (LAS1 like ribosome biogenesis factor)
- APIP (APAF1 interacting protein)
- CEBPZ (CCAAT enhancer binding protein zeta)
- ADD3 (adducin 3)
- KMT2A (lysine methyltransferase 2A)
- ALK (ALK receptor tyrosine kinase)
- CDS1 (CDP-diacylglycerol synthase 1)
- NCBP1 (nuclear cap binding protein subunit 1)
- EIF2B5 (eukaryotic translation initiation factor 2B subunit epsilon)
- CISD1 (CDGSH iron sulfur domain 1)
- CHAF1B (chromatin assembly factor 1 subunit B)
- ARIH2 (ariadne RBR E3 ubiquitin protein ligase 2)
- DRG2 (developmentally regulated GTP binding protein 2)
- ANAPC7 (anaphase promoting complex subunit 7)
- SAR1A (secretion associated Ras related GTPase 1A)
- RTCB (RNA 2',3'-cyclic phosphate and 5'-OH ligase)
- DLGAP4 (DLG associated protein 4)
- POLR2G (RNA polymerase II subunit G)
- POLA2 (DNA polymerase alpha 2, accessory subunit)
- EEIG2 (EEIG family member 2)
- PPP6R3 (protein phosphatase 6 regulatory subunit 3)
- KSR1 (kinase suppressor of ras 1)
- DHX37 (DEAH-box helicase 37)
- NUDT8 (nudix hydrolase 8)
- GALNT3 (polypeptide N-acetylgalactosaminyltransferase 3)
- STRN4 (striatin 4)
- MGST3 (microsomal glutathione S-transferase 3)
- CCDC137 (coiled-coil domain containing 137)
- SDSL (serine dehydratase like)
- MPHOSPH8 (M-phase phosphoprotein 8)
- C12orf43 (chromosome 12 open reading frame 43)
- MRGPRG-AS1 (MRGPRG antisense RNA 1)
- PPIG (peptidylprolyl isomerase G)
- FUCA1 (alpha-L-fucosidase 1)
- LOC105376171
- SKIC3 (SKI3 subunit of superkiller complex)
- CD81 (CD81 molecule)
- GTF2F1 (general transcription factor IIF subunit 1)
- SMPD4 (sphingomyelin phosphodiesterase 4)
- SP1 (Sp1 transcription factor)
- YTHDF3 (YTH N6-methyladenosine RNA binding protein F3)
- NOC2L (NOC2 like nucleolar associated transcriptional repressor)
- TRPC3 (transient receptor potential cation channel subfamily C member 3)
- SPIN4 (spindlin family member 4)
- SLC35D3 (solute carrier family 35 member D3)
- SAAL1 (serum amyloid A like 1)
- NYX (nyctalopin)
- TICRR (TOPBP1 interacting checkpoint and replication regulator)
- PDK1 (pyruvate dehydrogenase kinase 1)
- THOC5 (THO complex subunit 5)
- UBAC1 (UBA domain containing 1)
- COASY (Coenzyme A synthase)
- ACOT1 (acyl-CoA thioesterase 1)
- GATA6 (GATA binding protein 6)
- DPYSL2 (dihydropyrimidinase like 2)
- RGS3 (regulator of G protein signaling 3)
- AGPS (alkylglycerone phosphate synthase)
- CENPM (centromere protein M)
- AGAP3 (ArfGAP with GTPase domain, ankyrin repeat and PH domain 3)
- SYMPK (symplekin scaffold protein)
- SPRY4 (sprouty RTK signaling antagonist 4)
- HEMK2 (HemK methyltransferase 2, ETF1 glutamine and histone H4 lysine)
- KIF21A (kinesin family member 21A)
- MSL1 (MSL complex subunit 1)
- LLGL1 (LLGL scribble cell polarity complex component 1)
- KLF5 (KLF transcription factor 5)
- PPWD1 (peptidylprolyl isomerase domain and WD repeat containing 1)
- RPL18A (ribosomal protein L18a)
- MRS2 (magnesium transporter MRS2)
- NCAPD3 (non-SMC condensin II complex subunit D3)
- YARS2 (tyrosyl-tRNA synthetase 2)
- ZNF318 (zinc finger protein 318)
- ARFGAP1 (ARF GTPase activating protein 1)
- CHID1 (chitinase domain containing 1)
- JMJD6 (jumonji domain containing 6, arginine demethylase and lysine hydroxylase)
- GPATCH1 (G-patch domain containing 1)
- GTF2E2 (general transcription factor IIE subunit 2)
- HSDL1 (hydroxysteroid dehydrogenase like 1)
- CMAS (cytidine monophosphate N-acetylneuraminic acid synthetase)
- ISCA1 (iron-sulfur cluster assembly 1)
- KRI1 (KRI1 homolog)
- DDX1 (DEAD-box helicase 1)
- MALSU1 (mitochondrial assembly of ribosomal large subunit 1)
- PPP2R2A (protein phosphatase 2 regulatory subunit Balpha)
- HELLS (helicase, lymphoid specific)
- UNC13D (unc-13 homolog D)
- HACD3 (3-hydroxyacyl-CoA dehydratase 3)
- FKBP15 (FKBP prolyl isomerase family member 15)
- NSMCE1 (NSE1 component of SMC5/6 complex)
- OSBPL5 (oxysterol binding protein like 5)
- PHF14 (PHD finger protein 14)
- NAT14 (N-acetyltransferase 14 (putative))
- PDXP (pyridoxal phosphatase)
- SCAF11 (SR-related CTD associated factor 11)
- ABHD12 (abhydrolase domain containing 12, lysophospholipase)
- RBBP6 (RB binding protein 6, ubiquitin ligase)
- OSBPL8 (oxysterol binding protein like 8)
- USP21 (ubiquitin specific peptidase 21)
- MED20 (mediator complex subunit 20)

Link: https://cellmodelpassports.sanger.ac.uk/passports/SIDM00872
